MP_EXENCEPHALY
Mus musculus, MSigDB 2026.2.Mm, Mammalian Phenotype Ontology

neurocranial defects resulting in exposure or extrusion of the brain

Exact source: MP:0000914

Members (230):
Ambra1, Grhl3, Opa1, Ptpn9, Tiam1, Ift122, Htt, Yy1, Arb2a, Smg9, Hmx1, Rpl38, Plod3, Emg1, Cycs, Ift88, Brca1, Twist1, Sirt1, Ift57, Amt, Spint2, Smad5, Sowahb, Lias,
Sec24b, Mbd4, Lmo4, Myh10, Kdm6a, H13, Specc1l, Abi1, Sall4, Gtf2i, Trp53bp2, Ski, Cnnm2, Pgap2, Kat2a, Myo10, Slc25a1, Wdr19, Rala, Tsc1, Bcl10, Ybx1, Sufu, Arfgef2, Sec23a,
Kmt2b, Tfap2a, Samd1, Gldc, Kif7, Mkks, Tmem209, Pax2, Nf1, Alx1, Sall2, Cyp26a1, Alkbh1, Trp53, Rybp, Por, Gpr161, Ift172, Casp9, Tbc1d32, Intu, Smarca4, Rpgrip1l, Wdr11, Atp11a,
Hic1, Zic5, Nog, Scube1, Bmper, Impa1, Kdm2b, Thap11, Hspg2, Greb1l, Fkbp8, Nup50, Inpp5e, Hes1, Hmgxb3, C2cd3, Cited2, Axin2, Tgif1, Xrcc2, Trim71, Jmjd6, Dync2i2, Gli2, Patz1,
Nuak2, Megf8, Palb2, Bag6, Gadd45a, Fuz, Men1, Gtf2ird1, Brd2, Inka1, Gramd1b, Dynll1, Cdk20, Nosip, Tmem67, Ep300, Rgma, Vcl, Traf6, Fkbp1a, Jun, Luzp1, Palld, Nup133, Msx1,
Tulp3, Foxp4, Mmachc, Tcof1, Kif3b, Pygo2, Gli3, Hectd1, Pax6, Sall1, Arhgap35, Shroom3, Tmem107, Grhl2, Ppfibp1, Tctn2, Colgalt1, Snx3, Crkl, Pitx2, Tcf12, Piga, Supt20, Zeb1, Lpar1,
Atmin, Ror1, Deaf1, Hsd17b2, Sp8, Lamc1, Vangl2, Atp13a1, Hdac8, Mib2, Itpk1, Rab23, Hdac4, Cnn3, Crebbp, Mks1, Rpl24, Pign, Calr, Phgdh, Ptch1, Dnmt3l, Lama5, Pibf1, Map3k4,
F2r, Marcksl1, Cfl1, Itgb1, Coro1c, Psat1, Ranbp1, Slc25a32, Ubn2, Ptk7, Phactr4, Apaf1, Bmp2, Ift140, Zic2, Lrp6, Dlx5, Trpm6, Cep41, Nphp3, Tead2, Apob, Dlx6, Marcks, Cecr2,
Bmp7, Tcf7l1, Mosmo, Ctnnbip1, Smad2, Slc25a19, Dvl2, Dync2h1, B9d1, Plxnb2, Slc39a4, Smarcc1, Scrib, Txn2, Pax3, Furin, Mthfd1l, Otx2, Alx3, Atp2c1, Gnb1, Pip5k1c, Cc2d2a, Sema4c, Mttp,
Zic3, Gm5544, Zbtb14, Kif20b, Lrp2
